Organism: Homo sapiens
Source: miEAA, NPInter mature

microRNAs (13):
hsa-miR-324-3p, hsa-miR-4254, hsa-miR-1913, hsa-miR-4292, hsa-miR-4644, hsa-miR-4284, hsa-miR-1909-3p, hsa-miR-129-2-3p, hsa-miR-4313, hsa-miR-498-5p, hsa-miR-342-3p, hsa-miR-186-3p, hsa-miR-1202

microRNA set: CSAD
